Organism: Homo sapiens
Source: miEAA, miRWalk GO mature

microRNAs (17):
- hsa-miR-106a-5p
- hsa-miR-1226-3p
- hsa-miR-124-3p
- hsa-miR-130b-3p
- hsa-miR-192-5p
- hsa-miR-196a-5p
- hsa-miR-19b-3p
- hsa-miR-215-5p
- hsa-miR-221-3p
- hsa-miR-23b-3p
- hsa-miR-26b-5p
- hsa-miR-29b-2-5p
- hsa-miR-335-5p
- hsa-miR-615-3p
- hsa-miR-877-3p
- hsa-miR-92a-3p
- hsa-miR-96-5p

microRNA set: GO0070679 inositol 1 4 5 trisphosphate binding
